Organism: Homo sapiens
Source: Harmonizome dataset GeneSigDB Published Gene Signatures
Set type: PubMedID
Association: gene-PubMedID associations by PubMedID of publication reporting gene signature
Measurement: association by data aggregation

Genes (38):
- ADM (adrenomedullin)
- CNR1 (cannabinoid receptor 1)
- DMRT1 (doublesex and mab-3 related transcription factor 1)
- EMILIN2 (elastin microfibril interfacer 2)
- EPAS1 (endothelial PAS domain protein 1)
- FOXD3 (forkhead box D3)
- HAS3 (hyaluronan synthase 3)
- HLA-DPB1 (major histocompatibility complex, class II, DP beta 1)
- HOXA5 (homeobox A5)
- HOXB13 (homeobox B13)
- HOXB5 (homeobox B5)
- INHBB (inhibin subunit beta B)
- KCNJ4 (potassium inwardly rectifying channel subfamily J member 4)
- KCTD12 (potassium channel tetramerization domain containing 12)
- KIF21B (kinesin family member 21B)
- KLHL7 (kelch like family member 7)
- LNX1 (ligand of numb-protein X 1)
- MAP3K5 (mitogen-activated protein kinase kinase kinase 5)
- MCOLN3 (mucolipin TRP cation channel 3)
- MEIS1 (Meis homeobox 1)
- NODAL (nodal growth differentiation factor)
- NR6A1 (nuclear receptor subfamily 6 group A member 1)
- NRP1 (neuropilin 1)
- PAPPA (pappalysin 1)
- PCDH17 (protocadherin 17)
- PPFIBP2 (PPFIB scaffold protein 2)
- PRKCH (protein kinase C eta)
- PTGR3 (prostaglandin reductase 3)
- PTPRU (protein tyrosine phosphatase receptor type U)
- PYCR2 (pyrroline-5-carboxylate reductase 2)
- RARB (retinoic acid receptor beta)
- SUSD3 (sushi domain containing 3)
- TBX3 (T-box transcription factor 3)
- TENT5B (terminal nucleotidyltransferase 5B)
- TSHZ1 (teashirt zinc finger homeobox 1)
- VSNL1 (visinin like 1)
- WNT3 (Wnt family member 3)
- ZNF703 (zinc finger protein 703)

Set: 17880687-Table1
Study: PMID:17880687
Link: http://genesigdb.org/genesigdb/signaturedetail.jsp?signatureId=17880687-Table1
